Ectromelia virus ERPV thymidine kinase
Homo sapiens, Enrichr library Virus-Host PPI P-HIPSTer 2020

Set type: human proteins that interact, or are predicted to interact, with a virus or viral protein
Resource: http://phipster.org/

Genes (20):
YWHAQ ATP6V1B2 YWHAB ATP5F1A TRIM28 SFN YWHAG YWHAZ YWHAH GRB2 STAT1 SMAD3 BRCA1 VCP YWHAE PAICS HDAC1 TK1 SRC STAT3
